Factor: MITF (melanocyte inducing transcription factor) (part 4 of 8)
Species: Homo sapiens
Database: GTRD 20.06
Method: at least one ChIP-seq meta-cluster of the factor in the promoter, -1000 to +100 bp from the transcription start site

Bound genes, continued:
KCTD21, PGP, HVCN1, LCMT2, ACTR1A, CAPN8, LINC03109, OGFOD2, ENSG00000237522, INSIG1-DT, MIR760, ENSG00000242588, ITSN2, SMPD2, ENSG00000233720, ENSG00000269019, IGLV1-36, PLXDC1, HMG20B, TNFSF13, HNRNPA3P14, ANKRD11-AS3, SACK1A, NDRG4, ILRUN,
RTEL1-TNFRSF6B, CREBL2, ENSG00000224410, IFT70B, TNK2, MAFTRR, PTGES3, RIPK1, CNN2, CSF2RA, AVPR2, CEP55, STK33P1, BRMS1, LRRN3, CELF2, GCM2, IARS1, TMCC3, LOC124900221, TECTB, ATG12, LRRTM3, DNAJA1, ZBTB40,
ENSG00000255463, UCN, RFPL3S, ENSG00000262962, FBN1, SNX13, PHIP, RPS13P8, CFAP54, HNRNPUL2, NXF1, IPO5, GPT, LST1, AC008753.2, MTHFSD, PDHA1, KCNQ2, ECEL1P2, RBM15-AS1, KLHDC8B, MCPH1-DT, MARCHF6, ENSG00000233797, ISLR2,
BIN1, MGME1, GBA1LP, GATD1, MXRA8, VANGL1, ENSG00000249572, ZWILCH, LOC154449, NVL, ENSG00000236797, ZNF431, OR13C6P, MANEAL, RFXAP, RNY1P1, KLHL9, MIR6830, ALDH16A1, RNF114, CLIC2, CCSAP, ZNF789, PUS3, AL162151.1,
ENSG00000280363, NDUFB3, NOP35P1, RELL2, ENSG00000267348, SMG7, SRI-AS1, HDX, ENSG00000272104, CSMD2-AS1, POLR3F, CLOCK, ENSG00000218586, PRXL2A, SRPRA, NFKBIL1, LCE2A, ENSG00000224963, TRA2A, AC025257.1, UTP18, DNAAF2, BST2, WARS1, SNORA2C,
AEBP2, STAT1, SH2B1, ZNF665, PPM1D, SPMAP2L, RASSF4, WWC2-AS1, LOC105371773, ENSG00000249494, ASRGL1, FRAS1, LOC124902629, ZBTB21, MIR574, ENSG00000232627, MEIS2, SLC35D1, TLCD3A, DNAJA3, DARS1-AS1, KLF11, LINC02047, OVOS2P, XYLT1,
WDR74, RAB1A, AC245884.8, AC015912.3, GABBR1, ZNF202, PTCHD1, COL1A2, AC008063.2, CPEB4, TTC19, AP005482.2, KIF16B, MAN2B1, MAGIX, LINC01275, PYGO2, ENSG00000215483, ZNF503-AS1, DNASE2B, B4GALT6, CCDC69, KAZN, FLOT2, RN7SKP168,
LOC100421259, DUSP2, CDK19, ENSG00000279396, TMEM9, EPHA10, INSIG1, SLC35A3, INO80E, NFU1, FANCA, CFAP221, UBE2S, LOC105373411, SH2B3, ROR1-AS1, NAALADL2, ASTE1, SYN1, SF3B4, CALM1, EXPH5, FAF1, LINC03235, DNAJC2,
AC087623.2, ENSG00000235645, ZNF302, EFR3B, LRRC2, ST8SIA5-DT, TMEM273, MIR3161, ENSG00000218261, TASOR, RAPGEF6, TTI2, TMEM72, MAP2K7, RAP1GAP, MINK1, RAP2B, LINC01586, ZNF831, HLA-DMA, DNAH10, TSNAX-DT, NUDT18, KCNN4, MIR4757,
SUSD5, FAH, LINC01194, ATG2B, ENSG00000261242, MBOAT2, AC025253.1, RNU1-132P, RPL7AP83, MRPS34, GOLGA7, ENSG00000270332, APTR, ZNF398, DENND2A, IRF1, ENSG00000257097, ZNF878, ZNF317, FAR1, SLC35G1, RANBP3-DT, HSPG2, HDHD5, AC026470.2,
ENSG00000235679, AL133481.3, ENSG00000263013, AC008991.1, VPS37B, TLK2, RAB11FIP3, PHACTR1, SMIM14, CCR2, MRPL10, ATP5MC3, C5orf22, SMIM13, EFCC1, CD200, TLR4, SLC37A4, USP38, RBFOX1, LINC02126, H4C1, AMZ2P2, TFRC, CCP110,
ENSG00000251396, SLC35A1, CYB561A3, WNK3, LOC124903852, RGMB, HEXB, UFSP1, ISM1, SNORD1B, ZNF571, CNTRL, OPALIN, AC009570.1, ENSG00000280089, LOC101927259, AC022113.1, PPP1R1B, DEDD2, P2RX7, CHCHD7, LOC105375589, ENSG00000238221, MRPL55, CHCHD6,
LMNB1, GET3, OLIG1, ENSG00000267858, IFI16, SPDYA, OAS1, AL596244.1, SLC38A6, IRF2-DT, ZSCAN25, ENSG00000250961, EPM2A-DT, AL359710.1, ABTB3, GRSF1, ZFHX2, LCE6A, VPS4B, ENSG00000269806, SLC25A53, MAP3K14, MCM5, F2, AMACR,
RPL21, XIST, SEMA6D, CST3, FUT7, KRTAP5-9, PRSS36, ENSG00000278934, STX7, RNU2-33P, C17orf114, ENSG00000228620, SLC25A10, DNAH11, EML4, ENSG00000234336, ZNF592, TSSK6, PTPRZ1, EGLN3, GAREM1, PRNT, LMF2, FTSJ3, ENSG00000228169,
AC027449.1, GRM8, AL356740.2, RAMAC, RPS6KB2, ARMCX4, PDLIM1, TANGO2, ABHD12B, ZNF407, FAM178B, ENSG00000278104, MDN1, RPL5P32, CRYBG1, KDELR2, RPL34P8, ACY1, MASTL, LOC105373974, Z82173.1, CABP1, LINC00393, PTX4, VPS51,
LOC124902860, MYLK, ZNF2, LSM11, COMMD3-BMI1, SYNGAP1, PRKD3-DT, AC009039.1, PSD3, ZNF224, PDIA5, AF213884.3, MKRN2, GBA1, COX6B1P6, HS3ST1, NIPSNAP1, ENSG00000259591, H3P1, AC018358.1, NOL7, H4C13, NUAK2, MYH11, OSCAR,
UQCR10, MIR212, FCHO2, ENSG00000277324, OSBPL1A, VSIG10, P3H3, SYCP1, LOC102724877, RNF216, VEGFC, PCDHA13, MAN2B2, OSBPL7, DNTTIP2, ENSG00000236386, ZC2HC1C, LOC105375070, ENSG00000232022, TMEM121, TEN1, YPEL3, POLR2F, SNTB2, PTOV1,
GGTA1, ENSG00000236318, CPPED1, CERS4, FAM149A, NOL3, P3H1, TTC9-DT, DPY19L2P4, LOC101927495, ID2-AS1, TARBP1, ENSG00000259115, AGPAT4, ENSG00000234323, TRAJ27, NDUFB1, ENSG00000275630, ERLIN2, NKAIN1, RPL27A, ZNF585A, PTGES, DRG1, MIR3148,
ENSG00000269584, CEP250, ANXA5, CCDC188, AXDND1, DET1, NATD1, STXBP5, ENSG00000236474, ATAD3C, BLTP1, AC005381.1, ENSG00000279929, FAM86MP, ENSG00000238257, ENSG00000229401, SLC2A4RG, AC011396.1, RTP5, ENSG00000214145, POLR1G, METTL15, USP30, NCALD, MAVS,
LINC03042, DNAJB4, SACS, AUTS2, TMCC1-DT, BCL9L, DUSP16, MRS2, AL591848.3, C8orf76, OAT, PUDP, MTMR9, AGPS-DT, H2AC15, AC131235.3, AC008627.1, APAF1, ENSG00000251003, PMEL, SEMA6B, CRYBB2, IMMP2L, LINC00682, AC025810.1,
MTSS1, XRN1, PAXBP1, ATP6V1E1, KCTD16, POC1B-GALNT4, PHLDA3, HPS1, RCAN3, AL121894.2, HOXA3, ZNF775, NCAPG, NEMP1, TMA7B, ENSG00000230731, GRIA2, BYSL, NAE1, BLNK, TOP6BL, FAM168A, ENOX1, ENSG00000251438, SKIC8,
FAXC, HMGN3, THAP11, HCG20, ENSG00000224357, SRRM2, RAB24, LIN28A, MIR3928, LRATD2, ZNF503, LDB1, LOC124904963, SYT8, HIVEP3, ABALON, KMT2D, GNG8, HCG4P8, ZNF25, SNORA68, FGD3, POLR1A, PAQR5, AP5B1,
GPR158, CBY3, AC012555.2, TXNDC16, BARHL1, TDG, PPP2R5E, CKS1B, R3HDM4, ACTN4, SDHD, ENSG00000256632, SLC6A4, ENSG00000234816, ENSG00000268870, SLC1A4, NEUROD4, SYCP2, ZNF561, CHST6, HSD17B4, AC003982.1, TAOK3, PCGF3, FIGNL2-DT,
ATP6V0D1, DAPK2, SPART, OCRL, TUBB6, ENSG00000255198, FAAP20, BIVM, AC109322.1, DAP3, AL031587.3, ENSG00000228318, ENSG00000279029, SELL, H3C6, ENSG00000253290, LMBR1, ENSG00000228485, LINC02774, WDSUB1, WDR46, ENSG00000279539, TTLL7, NAA60, NFKBIZ,
HMCN2, STOX2, KRTAP12-3, NUDT6, STK11, ADISSP, ENSG00000273167, AL110504.1, POLQ, LOC100130357, PLEKHO2, ENSG00000269516, ENSG00000228801, PTPRE, DPYSL2, NDUFC2-KCTD14, MIR4439, APOC3, GALNT5, UQCC1, CBX6, AL133245.1, RNU6-1286P, PTGES3L-AARSD1, LYPLA1,
LOC101928499, FOXA1, ENSG00000275115, PIAS3, ENSG00000248461, KRABD4, ZNF274, SPRTN, UGP2, STK10, SAMTOR, TIA1, PTPRH, QRICH2, SIVA1, ADCY2, ZNF558, LSM14A, ENSG00000273154, STK32C, XPNPEP3, TRMT44, TSTD2, ENSG00000232497, PPM1K,
ABI2, ENSG00000279306, SOHLH2, GGCX, MRFAP1L2, NHEJ1, LOC105375483, TXNDC15, NFKBIA, ENSG00000205534, AP001062.3, PSMB1, AL354919.2, ENSG00000226659, RNU6-672P, CYP1B1-AS1, KCNC3, CCDC15, ENSG00000240875, SHOX2, LSAMP, HK2-DT, ZNF383, SLC25A51P4, ENSG00000278969,
FRRS1, MOCS2-DT, NEK10, LCLAT1, ACOT8, SSNA1, EYA1, PPP1R9A-AS1, CHST1, RAB14, PRSS16, RNF19A, CYP51A1-AS1, OCLN, ENSG00000260774, LOC100420423, KATNAL1, PSD3-AS1, KIF18A, ZMAT4, EPSTI1, ENSG00000131152, GSAP, CDC25A, E2F3,
ECT2L, AP1B1, AL121612.1, HUWE1, CDC26, LIPT2, ITGB3, IGLV3-19, TBC1D2, SUN1, IGF1R, PTPRG-AS1, LAMC1, KMT5A, TM4SF19-AS1, UTP11, NR3C1P1, POLR2J3-UPK3BL2, WIPI1, SZRD1, MT-TM, RPL21P124, COX4I2, ENSG00000253669, AC013565.3,
UPP2, NCF2, CRAT, FBXO41, RABGGTB, ASNS, NEURL2, SDHAP1, CEBPB-AS1, LINC01270, TYRP1, HSD17B3-AS1, TUBA1B, FKBP2, LINC02724, BSN, GVINP1, ENSG00000224066, SEC14L2, ATAD3B, AC110285.2, PRPSAP2, ATOH8, CNTLN, SIM2,
NDUFA13, PPP1R3C, WFS1, MIR6076, PIAS4, MAMDC2-AS1, ENSG00000254879, VIRMA-DT, ATP6V0E1, ZNF614, CCNG1, ATR, LAT2, ZSCAN32, PGBD5, UPK1B, RRAGA, USF1, ENSG00000272525, LOC124900559, LOC124907880, RNF182, SETD3, ENSG00000234193, ENSG00000279257,
ENSG00000272721, MMADHC, BCL7B, CCT6P1, LAMTOR2, FAHD2A, ENSG00000269026, PRKACA, AMDHD1, Z82243.1, MKNK2, ENSG00000251279, SLC35B3, GLIS2, ENSG00000186301, TYW1, LINC01809, RPL36AL, TRIM43CP, ENSG00000255292, SPEN, COX6B1, FXR1, RAMACL, TICAM2,
BCAS1, HIPK2, AL359880.1, RPL7L1, NUTF2, ZNF341-AS1, ARHGEF28, AC017083.1, ENSG00000248587, ANKDD1A, FBXO47, KDM6A, AL035250.2, WASF5P, AL133232.1, KCNIP1, RCBTB1, NECAB1, DGKI, POLR2D, CFAP119, GZF1, CCDC163, OAZ3, APTX,
KRT8P7, APLP2, FSAF1, RPS24P4, SCARNA13, CCT2, NRG2, TSLP, AC092332.1, MTCL3, CELF1, SUGP2, ZNF75D, RNU1-23P, LOC100505942, MRPL11, RPH3A, LOXL1, LARP7P1, SPMIP4, LOC102723670, PDE8A, MIR600HG, HELLS, ARID4B,
BRD9P1, ENSG00000272853, EIF5, SIRPG, MRPL52, MIR3921, ENSG00000278200, PRAF2, ZDHHC14, AC130650.1, NPHP3, CRPPA, CYP4V2, ZNF155, CPB2-AS1, BCAS3, ENSG00000233183, FBXL13, ENSG00000282527, AC026458.2, ENSG00000219262, AC074194.1, CSNK2B, CDIPTOSP, ENSG00000249330,
ZNF718, ZNF689, SH3BP2, YDJC, CTCFL, RAX, CCDC88B, MYL11, AF241728.1, PSAP, TMEM74B, VPS26BP1, DOCK6, S100A2, INKA2, AC084125.1, ENSG00000259319, RASA1, LINC01366, GNAI2, ZDHHC5, HOOK1, ARHGAP1, hsa-mir-423, WDR17,
MICAL1, LOC124900637, IFNL4, HSD17B2, SLC2A11, DOCK8, EAF2, PPT2-EGFL8, EIF2B1, PXN-AS1, LINC01426, GTF3C2-AS2, APOBEC3B, SMG7-AS1, FRS2, SPC25, GPCPD1, CCDC146, SLC16A12-AS1, SLC6A5, CFAP100, RNU2-34P, AL356019.1, ZBED8L, FAM217B,
OSBPL5, TMEM167A, SPCS3-AS1, ENSG00000225513, TUBA4A, PANK1, AL353622.2, MRPL28, ENSG00000279276, GTF3A, CCDC181, TAF12, LINC02055, ZNF594-DT, IFNA1, GPR39, KLHL26, GNB1-DT, CSRNP1, MIR4444-2, SNORA17A, LINC02759, C5orf63, AL662791.1, DRAP1,
AC106820.4, DENND3-AS1, SFT2D2, TM2D1, ENSG00000196295, DNAL4, FZD10-AS1, AL023806.1, TEFM, AC008569.1, AMN1-AS1, ENSG00000228626, PARP3, LINC02090, ENSG00000238287, LOC105377672, FBXO34-AS1, ADAT2, NFATC2, IFT172, TADA3, COX4I1, LIN37, FKTN-AS1, MAGED2,
PSMD14-DT, CCDC148, PDE6D, ENSG00000229703, AD000671.3, ZNF345, RHEBL1, RS1, CEP97, LINC01840, TRIM35, USP48, TAF5L, MAG, GIGYF1, LOC124901122, SP100, GADD45G, TMEM221, AL022328.3, GPAM, MT1IP, LIN7C, AC005785.1, WARS2,
RAB11FIP2, PREB, EMC1, AC004083.1, TMEM178B, AC147067.1, HSPA6, BLOC1S4, WNT10A, IRGM, ENSG00000260170, ENSG00000278683, UBA6, UXT, ZNF606, ENSG00000270807, PUS1, USPL1, H2BC26, PRKAR1AP1, ENSG00000251675, FMC1-LUC7L2, HRH2, DNAH8, PEX26,
ENSG00000279246, ENSG00000272896, AC084125.3, ATP6V0C, PLA2G15, NDRG1, ENSG00000260870, PER1, ZNF260, SRC, PPP1R17, ZBED3, NHS, CKLF, EIF5A2, CPOX, PKN3, RHCE, TNNC2, LINC02615, TKTL1, DPY19L2, KCNA2, CMTM3, SPRY1,
FASTK, C10orf88, SAMD10, ANO10, TRANK1, ENSG00000214900, ZNF280D, PLD5, STK24, LINC02901, ZMYND8, C3orf85, FRG1BP, MIR7111, TFAP2C, CCDC110, CFAP57, ZNF140, AC011468.5, MIR550A1, AL592402.1, MRPL21, MIR3187, STIM1-AS1, ENSG00000236790,
CARD14, C3orf38, NMT1, PCM1, MSI2, ANGEL2, MIR3613, CIMAP1B, ZNF433-AS1, ADORA2B, ENSG00000256500, SNORA71E, ZNF234, IRF9, EXOSC2, CIBAR1-DT, ENSG00000233352, HSPA1B, TMEM87A, FASN, ENSG00000242507, NPM1P25, PUM2, R3HDM2-DT, LINC02723,
WAPL, MSRA, COX6CP7, MELTF-AS1, PCDHGA12, SOST, CSNK2A2IP, AL606970.1, ENSG00000256044, ORAI1, ENSG00000235084, AC131212.1, AURKAIP1, SYNRG, MRPS6, ENSG00000274606, GHRHR, HLA-DPB1, TMOD1, CORO7-PAM16, ENSG00000228050, DRG2, SSH1, KIF26A, COX7A2L,
ENSG00000250159, ZNF250, ZDHHC1, ZNF546, ENSG00000212127, AC100835.1, RCCD1, ENSG00000229820, C17orf75, ENSG00000063587, STX5-DT, ENSG00000159712, RPLP0P6, TMED2, SUCLG2-DT, AL360270.3, RAB22A, SEMA3B, VKORC1, TMEM217, MT-ND2, ZBTB49, BTBD10, EMP2, SULT6B1,
SNORD2, RNU6-418P, PARP6, ENSG00000249240, DNAJC16, ADI1, HOXD10, LOC124904631, ENSG00000271040, ULBP3, MCM6, ENSG00000260498, NCAN, CLIP1, LINC01336, SLC25A13, ERICH6B, SMCHD1, AL139383.1, ARRDC1, BMS1P4, SFMBT1, LTV1, FA2H, RPL23AP40,
NFE2L1, TCEA3, ROBO2, TPRG1L, ENSG00000270584, CRIP2, COA6-AS1, KLHL22, RPL36A, SNIP1, CCBE1, BX284668.6, TRPV4, VCP, AC110716.1, YIPF4, FBLN2, AL359711.2, BRIX1, CCDC74A, ENSG00000241493, ANAPC7, TRAM2, AC015802.4, ADK,
CD82, ZNF318, TMEM72-AS1, RGS7, FBXO44, STMN1, GRAP2, CPLX3, ENSG00000180385, GTF2H5, XPO5, NAT16, DSTN, TFAP4, SEC11A, CSNK1E, RPS27A, TRG-AS1, DKK1, C1RL-AS1, FAM162A, SPATA1, SNX22, ENSG00000246560, PNKD,
ELL, AL451069.2, CALCOCO1, CELA3A, RPL17, GTF3C5, NRP1, PFN2, LOX, FOXD3, ENSG00000277427, NCK1-DT, COX10, MSMO1, KCNH2, TAF1A, LRP4-AS1, RPP38-DT, ENSG00000267265, ZNF575, NCBP2AS2, INHA, TEAD4, ABCA3, TRIM44,
MDK, TPPP3, REEP1, TTC23L-AS1, NUDT12, AC099508.1, ENSG00000260526, CALCR, CCND3, AC015712.4, ENSG00000257159, PLEKHG4B, ZNF778-DT, FAM221B, NFIB, HECTD4, ENSG00000282508, SPNS1, ENSG00000235042, CA5BP1, NUP88, PTPN1, BRINP3-DT, PSRC1, RNU4-44P,
SULT1C2, AP001160.3, GAL3ST4, CEP57L1, ENSG00000239783, TSHR, CIMIP5, ENSG00000167459, DICER1-AS1, MYNN, ENSG00000257327, LMO3, RSPH4A, TCHP, HNF4A, ENSG00000269749, DUSP4, RNPEPL1, TMEM11-DT, ENSG00000230438, CORO7, RNA5SP85, GNAI3, MRPL45, AC006449.2,
LRRFIP2, ASAP1, AC011498.1, DLEC1, DNAAF5, ANKH, DDIT4L, SP4, EPC1-AS1, JSRP1, ARL13B, MAP4K5, SOCS4, TMEM123, ST7-OT4, ILDR2, ENSG00000250929, LOC124904048, ENSG00000273297, MIPOL1, AC003681.1, WBP1, MAFB, CTSC, MTND6P3,
DHCR7-DT, ENSG00000279446, EEF2K, ZNF837, COG2, RPS16P4, XTBD1, HBEGF, GALNT10, PNPLA6, ANKRD40, ICA1L, SNHG20, ENSG00000215154, ENSG00000279588, NUMA1, E2F1, HES7, TRMT5, LINC02864, FMO1, RN7SK, LOC124900217, CTNNB1, CLXN,
TIMP1, ANKAR, SH3TC1, AC011450.1, FPR2, DDX6, KANK1, COIL, MAP3K15, TLL1, AP003555.1, AL161729.1, ENSG00000232044, LMBRD2, ZNF25-DT, ENSG00000278962, MEN1, AC016394.2, TRAPPC1, RPL4, DDX4, AEBP1, MT-ATP8, RPL7AP33, STRADB,
UGGT2, U2AF1L4, ENSG00000244559, ENSG00000228432, BCAT2, MPP1, TSLIG3C, RPL28, HDAC10, ENSG00000270504, RASGRF2, AL162386.2, HLF, ENSG00000263237, WFDC2, LOC124901612, ZSWIM8, CCDC112, CEP78, CCL3, OBP2A, ENSG00000272273, RAB20, ENSG00000267046, ENSG00000226148,
LOC105375924, IDE, MIR4418, LRRC45, ENSG00000259078, AATBC, SKP1, AC069234.2, LINC01278, PCSK6, SETD4, AL353771.1, CCDC137, SECISBP2, SAP30L, SLC25A46, RNU6-244P, PSMG3, SLC38A7, AKR1C3, LAMB4, INTU, ENSG00000204709, MAP1S, CPE,
CCHCR1, YAP1P3, AP001893.3, AC067930.1, TARS2, CREB3L3, RPL18, SNORD45C, MAX, LARP1BP2, C6orf136, MGAT2, LSP1, AP1S1, MAOA, ENSG00000273272, COX5A, TLE2, AC091965.1, ENSG00000267395, IPO13, MMP24, ENSG00000105889, KCP, TBXT,
ENSG00000250523, ARPC1B, ENSG00000279441, ENSG00000248155, AC009955.3, SNORD58B, ZNF496, CCDC88C, COA1, LINC01443, PARP16, ENSG00000249378, CDCP1, EXOSC5, FERRY3, MIR3196, CRABP2, BTN3A3, FADD, AL450442.1, ENSG00000230630, ISCU, ATP6V1B1-AS1, ABHD17C, RNU2-37P,
MAP2K4P1, ETFA, YWHAQ, BPIFB4, MTM1, VAC14, TMBIM4, FZR1, NEURL4, ENSG00000227468, LOC124909425, MED17, CCDC43, C6orf141, LINC02613, MIR337, COG7, SNORA26, HMOX2, ENSG00000279667, MIR3978, PDZPH1P, ENSG00000258813, THEM5, RBM5,
TECPR1, AHNAK2, TRPM4, ZNF583, DMRTC2, RNU6-312P, SMARCAD1-DT, ENSG00000227706, KIF23, ITSN1, MAP2K5-DT, ENSG00000250105, STX5, CHIC1, AL353708.3, ACVR2A, ENSG00000156273, RPL5P24, MAPKAP1, AC069209.1, ENSG00000258535, STRN3, CEACAM4, ZNF232-AS1, IMP3,
LOC128071543, NUCB1, RDH13, KCNH3, ZNF20, ANP32E, SENP7, PEAK3, RILP, ZNF652-AS1, MIR6892, ENSG00000276538, RNU4-2, AC007375.3, CCNO, ZMYND12, EPB41L3, RPS18P11, ZDHHC23, CYP26C1, OR51C1, LRRC8C-DT, SAP18, SOFU1, ENSG00000214646,
CLK1, PAAF1, LOC101927609, RPL26L1-AS1, LOC100420944, TBC1D22B, LINC01827, TAB3, TEP1, RIBC2, TRGV7, ZNF649-AS1, SLC36A1, CARMIL3, LINC01198, TMEM116, RPL34, MIR378E, ENSG00000188223, DOCK7-DT, IQCE, ATIC, HMGB3P26, MT1G, ENSG00000273299,
ZFYVE9, MIR6833, ARL2, SPINT3, PRKG1-AS1, UBR5, F2R, MIR6500, SSC5D, ECI1, LINC00165, MDS2, ALDH6A1, ESR1, MDFIC, AC026202.3, ENSG00000241767, PPP1R37, UBE2C, ENSG00000260405, POLR2K, CLDN7, MRPL15, TPRG1LP1, ACSL4,
LNCOG, MSH5, CNTNAP1, ENSG00000214210, AKR1B1, AP002433.1, ZNF883, SLC6A17-AS1, EIF2B4, JMJD7-PLA2G4B, FGF13, LINC02355, ENSG00000268669, CBX7, ZNF436-AS1, IGDCC3, PPP4C, RN7SKP27, ENSG00000276496, SLC25A19, NALT1, SOCS6, LINC02009, GRAMD4, C1GALT1C1,
MTIF2, MEF2A, ANP32A, SLFNL1, RER1, CBX8, TPR, AC021483.2, RSPH3, RCHY1, SMCP, LOC389602, DEGS2, ENSG00000231265, VPS33A, ENSG00000271298, URAHP, ENSG00000230500, CD160, BMP2K, SSRP1, BBS1, TMEM115, SETD1B, ITGAX,
CDK5R1, C19orf53, PDS5A, IFNAR2, NAT10, GAS7, COCH, SASH1, TPM2, DNAH7, UTP15, MICAL3, LUM, BASP1-AS1, U2SURP, RC3H1, AL365436.2, COPS3, RNU6-1051P, SNX14, MTFR2, PTH2, RNU6-1237P, PANK1-AS1, MT-TL1,
UBL5, ENSG00000264545, ZNF630, CPNE1, MED8, AC013394.1, ATP6V0B, ACAT1, NOXO1, TGFBRAP1, ZNF134, SLC16A10, AC144831.1, RPL26, SLC25A33, LINC00173, ADAMTS2, THBS2, TNFRSF1A, NCBP3, GNRH2, CAB39L, FBXO38, ENSG00000255518, LINC00494,
GMPR, IDH1, AC136475.5, PRDM16-DT, KPNB1-DT, CT62, ENSG00000246334, H2BP1, ZNRF3, TUT1, ENSG00000280138, DENND1A, UBXN8, NPR2, HOXD3, PSMB6, PDCD11, DISC1, ZNF442, PITPNA, PCSK2, ENSG00000230703, RAB11FIP4, MAP7D2, COL16A1,
PLAAT3, AL138831.2, ENSG00000273485, PGD, CYP2J2, TOR2A, FADS3, AC097381.3, C1R, DUSP5, FRG1CP, CHL1, MAST2, RNA5SP293, APP, AC138466.1, RPS7P10, ZNF227, ENSG00000226747, GSTCD, DNAJC22, ARHGEF39, ENSG00000253227, OR52Q1P, TSPYL2,
DNAJC27, SPP1, STRN4, ACAD8, ABRAXAS2, FAM234B, CABIN1, CEP83, ZDHHC16, ENSG00000253477, AC022916.4, ADGRE5, SLC13A3, LOC101927237, LNPK, CD59, ALPK2, GPRC5A, AAK1, UVRAG, SAP25, ENSG00000269032, OCIAD2, NEK9, AC009118.2,
PGM1, PFN1, METTL14, FIBCD1, ZNF585B, GARIN1B, ZNF891, ENSG00000228459, AC233728.1, AL132857.1, ENSG00000243302, IL37, CPTP, SESTD1, SLC25A11, IVD, ARPP21, ZNF740, LHX2, CYP51A1, BLOC1S6, LOC110467522, ZNF470, HMGN3-AS1, P2RX1,
EGFL8, SGK3, CPLANE1, STK3, GATA5, PPP3CA, MIR4739, ENSG00000256904, CAV1, ALDH3B2, MIR4273, PPM1N, RDH5, AL161937.1, PTGS2, PDK2, TOGARAM2, SLC15A4, AC048341.2, SPOUT1, CSTF3-DT, SEC16A, LINC02525, NCKAP5L, CCT6P3,
ENSG00000226964, LCN10, RIOX2, LOC403312, DNAJC30, CDC37, TCF25, CXCL5, RIPK2, BCKDK, CNFN, MYCL, RIMS1, TAF3, ENSG00000245958, MANSC1, ZNF678, DCUN1D4, CASC2, ADSS1, PANK4, MTRES1, GLA, POU6F2, ENSG00000264300,
ENSG00000248275, TRBV6-5, KRIT1, GABRB3, KAZALD1, ENSG00000279368, ENSG00000254182, ENSG00000267084, ENSG00000220949, RN7SL471P, VRK3, MTDHP3, LINC00687, CHRNA4, GLRX5, COL27A1, BAZ2B, ENTPD7, AC026401.2, GOSR2, MIR4500HG, ENSG00000266969, AP002336.1, SGK1, ENSG00000279988,
DMC1, ENSG00000275138, NME6, LINC00921, TRIM66, GALM, PCGF2, RAPGEF5, MT-TR, PRRT4, DBR1, ENSG00000214546, DPP3P2, ENSG00000265257, ZFP28-DT, RPAP2, VWA8-AS1, SLC3A2, AEN, AL049569.1, NAA50, KRT18P1, LMOD1, CDC14B, LOC105369736,
KDR, ENSG00000223475, PRR3, CDK10, GCLC, RN7SKP113, NELFE, CSNK1G3, ZBED4, AP001160.2, HAS1, ENSG00000275161, LINC01607, WDR93, ENSG00000234690, GALNT12, SFI1, RPL17-C18orf32, RPGRIP1, INO80, STRA6, ENSG00000271086, NRXN2, AC010761.5, ENSG00000245322,
URB2, AC068580.1, ENSG00000243584, DENND3, SARS2, KLF10, C4orf54, AGAP11, MIR431, NDUFB2, NAV2-AS5, ENSG00000237021, H3C12, SLC17A8, ENSG00000250432, LOC105379327, GNG2, PHF3, CNTFR, AC005323.1, C8orf58, ADH5, ENSG00000225511, GAREM2, AQP5,
CTNNAL1, ENSG00000224078, SCGB1D1, GNG12-AS1, FAM78A, SUCLG1, ITPR1, CD34, TPI1, MPRIP, RN7SL692P, TMEM132D-AS1, HLA-DMB, ENSG00000227910, SNX31, TPM3, SYNPO2, AC087392.5, C11orf96, MMP2, CLVS2, SPAG16, ANKRD19P, ENSG00000255432, ENSG00000230339,
SMAD4, ENSG00000253543, SEC31B, ENSG00000253242, MIR762, LOC124903883, TIMM10, OSGEPL1-AS1, NAPA, AL445493.3, B4GAT1, GPSM2, LRRC75A, BTAF1, ENSG00000259250, PRPF40A, ENSG00000267268, PEX11B, TMED5, BORA, SLC22A16, PVALB, KRTAP12-2, ZNF639, PLEKHB2,
MOCOS, CDKL2, CBFA2T2, ENSG00000236777, PCOTH, ENSG00000275198, MBL1P, MPZL1, ZNF555, SNORA62, MIR548AY, RPL19, CIB1, SNORA20B, VPS26B, NAA20, PPP1R14D, MIR3939, AC009522.1, LOC105370532, PELP1-DT, AC069234.1, CLEC10A, USP32P1, PLXNA3,
DCN, AC091133.3, AC009093.6, GORASP2, AL390718.1, MALL, SULT4A1, DKK2, PPM1H, RNF207, SEMA3F, FAM86KP, ASB9, ENSG00000259799, AL031123.2, ACAA2, SOX6, AC092611.2, AC005828.4, STX17, ENSG00000256206, PEX7, LRRC8D, ZNF554, HNRNPA2B1,
E2F2, AC099684.3, SMAD7, SLITRK3, SLC16A4, BTBD3, CD81, RACGAP1, HEYL, ALG9, FREM3, PDE7B-AS1, NSRP1, AHCYL1, A1BG-AS1, THRA, OR6C70, ZNF181, NUDT19, ATOH1, RAB32, AC011466.1, ENSG00000163156, ENSG00000283590, TCEAL8,
SELENON, SNRNP70, NPEPPSP1, MYCN, ZNF271P, GRIN2D, PRP4K, GSE1-AS1, TAOK2, AC243829.1, MICOS13, PLEKHJ1, SGMS2, ARHGEF9, BATF, ENSG00000248121, SCAMP1-AS1, ENSG00000269711, ATP2A1, FGR, OLFM1, NOSIP, AATF, TARS3, ENSG00000244653,
RAD54B, AL691403.2, CANT1, ENSG00000244627, ENSG00000248578, SLC16A2, LINC02068, C22orf23, GTSE1-DT, PPL, AC022706.1, TBX3-AS1, AC105914.2, MSANTD3, EFS, GFI1B, KIF2A, CCDC68, RRN3P1, LINC02226, FLT3LG, EMCN, KDM5A, HADHB, SNORA16A,
ING2-DT, SH3GL1, SDHB, LINC02449, MGA, PTP4A3, LRBA, RASSF2, AC016876.3, MAPK8IP3-AS1, TIMM10B, RDH8, CSTBP1, ATXN1L, NCK2, ZNF385D, CFAP298, MEGF11, CCNY, PPP4R2, ENSG00000255400, GSR, ATPSCKMT, ENSG00000259132, ACTMAP,
IST1, OR7E106P, CYB5A, CDCA8, NASP, TTC41P, TRIM59, LINC03007, RN7SKP155, CNOT7, SPDYC, MIR4479, UQCC2, CFLAR-AS1, CAMK2N2, WWC2, TMEM132D, VKORC1L1, MTMR9LP, CCAR2, RPS3AP26, CYFIP2, FRMD4A, MMP16, ENSG00000279884,
ZBTB3, MARK3, SENP3, GPHRA, LGI4, CSTPP1, PLS3, ENSG00000279594, ENSG00000220131, ACSL5, UCP1, LOC100507562, ODF2, TMEM87B, AC027682.6, ENSG00000250656, PDIA6, CCDC85A, LINC01474, YAE1, CARNS1, EEF1B2, PLB1, DEPDC7, ENSG00000248293,
RASGEF1C, ADPRS, AC073517.1, AC015922.2, ENSG00000248278, SNORD118, DDX11-AS1, SPTSSB, TRPM3, MIR5589, CAMTA2, PAWRP1, IDNK, CAPN14, ENSG00000226886, THAP3, CIT, LINC01347, ENSG00000233929, USP21, ENSG00000217862, NECAP1, RAB17-DT, CD80, FBXW8,
RABEP2, LINC01036, SINHCAF, KAT2A, AHNAK, IGSF9B, CEMP1, COMP, MYH13, SOD1P1, ONECUT1, PACSIN1, AC004832.5, AP1S3, LINC02897, GNG4, LINC03057, EPG5, ENSG00000227011, TEX10, TMEM140, IL40, AC079352.1, NEIL1, ENSG00000237982,
SPAG8, ENSG00000227078, TRIO, KCNA1, LINC01972, ENSG00000224277, OBSL1, IGHJ1, PAM, VPS11, FTSJ1, PRMT9, ABCA8, ENSG00000235685, USP6NL, FREM1, ZNF480, CNTFR-AS1, SERPINI1, ENSG00000251504, ENSG00000270177, ENSG00000260233, RPS5P4, RNU7-47P, AC005332.4,
FAM86B3P, ENSG00000251296, GPER1, GRK1, XKR6, GYPC, MIR5708, EIF4EBP1, MANCR, TMEM52, CACNB3, ENSG00000274775, YLPM1, SEC14L6, AC096669.1, DHRS9, ENSG00000266302, AC093152.1, ZKSCAN4, IGLV3-12, LOC124903590, HNRNPUL2-BSCL2, ENSG00000267188, TRIM25, NEMP2-DT,
SEC14L5, AC010913.1, TCEAL4, KCNN2, DDX60L, ACAP2, CAMKK2, AC138512.1, ENSG00000255234, NINJ2-AS1, NFXL1, SLC16A7, RNU6-1083P, Z83851.2, RRP1B, PSMA3-AS1, ADD3, LINC01304, NFIB-AS1, CDH2, TMCO6, MIR933, NDUFB11, SLC7A8, ZNF451,
DDA1, HAS2, ZC3HAV1L, HERC3, ENSG00000197536, LEKR1, NOS1, ENSG00000272145, ENSG00000256594, ENSG00000257379, KASH5, CACYBP, RGR, GML, HLTF, WRNIP1, ENSG00000231799, ERBB2, NIPSNAP3A, ACSS1, MRPS16, CLIC1, EXD2, PTGER4, SART1,
ADCY7, TLCD3B, TRAJ4, ENSG00000254886, ENSG00000200867, GRK6, ENSG00000278077, AC012485.1, CPNE2, HDAC11, RN7SL634P, AL157400.5, EIF3K, BAALC, BLTP3B, ALK, TCERG1L, SPATA4, IL4R, MAST3, ENSG00000224614, CELF3, TSPAN5, SELENBP1, NSUN2,
ENSG00000233695, ENSG00000267314, TMEM216, ENSG00000278966, SAXO4, RPS6KA5, MIA, METTL13, AC015912.1, CYB5B, Z98752.4, DTHD1, FGF14, BMERB1, IFIH1, HNRNPA3, AKTIP, SMKR1, DMTN, PFN4, SQLE, SHISAL1, SPTBN1, BSG, CD101-AS1,
FAM8A1, ENSG00000226510, RPS15, AIRIM, PHOSPHO2, ROCK1, FBXO34, KHDRBS1, GPR63, BRF1, ORMDL3, AL450468.2, PKD1L2, NOTCH2, PPIG, TSPAN6, TNIK, ENSG00000272384, EPB41, HMGB3, SPECC1, CCDC102A, KLHDC1, TRAPPC9, RASGRP3,
MCM8, CACFD1, TRIM15, AL161793.1, MICB, ENSG00000261427, EEF1B2P6, SMIM19, ENSG00000231304, ENSG00000243402, VWA3B, SLC23A2, PPME1, AL137009.1, NUDT16, PRR4, CCNO-DT, LOC124900372, LINC02815, ENSG00000259405, RGS4, SKI, KCTD6, LOC105371956, GABRA3,
TMIGD3, AL512604.3, MED1, BBOF1, PRKG1, ZNF37BP, BIRC7, TIMM44, LRP12, MIR5787, BRI3BP, FAM193A, IRAG1-AS1, BRDT, RPL12, CPA4, AC009403.2, MINAR1, MRPS7, HHAT, CREBRF, MRPS28, ENSG00000222974, SCAMP5, SERTAD2,
ENSG00000279579, LINC02227, ENSG00000259333, AC051649.1, SNHG19, ZNF696, LINC00667, PRCD, ZMYM5, FUT1, AC104777.1, ITGAL, ATG5, NR1I2, PWP1, ENSG00000232117, ENSG00000230718, AC138811.1, ENSG00000277511, SEMA5B, CD81-AS1, LOC100507336, NOC4L, LRRC4C, ENSG00000272980,
ENSG00000267346, NCOA5, VARS1, ANKRD13C-DT, DSCR8, PPCDC, CRTC3-AS1, AC124283.1, ENSG00000272195, LIF, DGCR2, KCNQ5, LOC100533728, LRIG2-DT, CLIC4, PNRC1, SLCO4A1, NXN, ZNF708, PLXNA1, LTBR, LDHB, ASPH, TSNAX, TMEM126B,
GSTM4, HNF4G, ENSG00000259144, DNM3, KDM4D, RN7SL62P, INPP4A, INHBA, STEAP2, PICSAR, IQCA1-AS1, SLC44A2, GJC2, C9orf43, SAMD8, NDUFS4, ARHGEF2-AS2, HES4, ATP13A3, DCTN6-DT, OPRL1, RBBP5, ENSG00000269038, PPP2R3B, ZNF687-AS1,
FMO5, ING1, SNORD20, IMPDH2, ULK3, MAP4K3-DT, ASPNAT, SHPRH, AC003991.1, HSP90AB1, ACO1, TMEM80, B3GNT2, OSBPL11, LOC105376060, AC007036.2, CREB3L4, TAFA3, SH3BP5-AS1, RNU1-30P, LOC283683, ENSG00000276680, GTPBP3, PCYOX1L, UNC93B1,
TMTC4, ST13P15, ENSG00000205464, ENSG00000100101, DPAGT1, RSPH1, AC016831.5, MRI1, HDAC2, RAB27A, MYOCOS, TCF7, WDR13, DYRK1A, TMCC2, ATG7, MRC2, MARCHF3, CRISPLD2, FAM111A, AC023300.1, VPS35L, FAHD1, TNPO1, GLIPR2,
AC134349.1, ZNF514, ENSG00000259441, ASGR1, CHMP6, ENSG00000167774, RNF24, UCP2, CHCHD10, RAP2C-AS1, WDR19, EP300, ANO7, ADGRL2, MAU2, RBPMS, DENND4A, RAD21-AS1, ZNF780A, EIF3LP3, PRICKLE2-AS3, IGHD4-23, AC025287.2, ENSG00000279243, SF3B3,
C14orf180, RAB33B-AS1, ACTN3, ENSG00000259031, SULT1C2P2, ENSG00000275674, PRPF6, CHRDL1, LMAN2, ANKRD62, AC069213.1, C10orf143, ENSG00000250061, CHSY1, FEM1B, HEXA-AS1, GRIFIN, ZNF562, CTRB1, ENSG00000258665, ENSG00000226945, POU3F3, SRRM3, MT-TS1, HRCT1
